# regulation of cholesterol efflux

Organism: Danio rerio
Source: Gene Ontology annotations
Aspect: biological process
Evidence codes: IEA electronic annotation; IGI genetic interaction; IMP mutant phenotype

Any process that modulates the frequency, rate or extent of cholesterol efflux. Cholesterol efflux is the directed movement of cholesterol, cholest-5-en-3-beta-ol, out of a cell or organelle.

Genes annotated directly (3):
- abca1a (ATP binding cassette subfamily A member 1a): acts upstream of or within, IGI with ZFIN:ZDB-MRPHLNO-130813-6, ZFIN:ZDB-MRPHLNO-130813-7 PMID:23719382
- abca5 (ATP binding cassette subfamily A member 5): involved in, IEA
- yjefn3 (YjeF N-terminal domain containing 3): acts upstream of or within, IMP PMID:23719382 | involved in, IMP PMID:30705153

Further genes annotated to more specific terms (2):
nr1h3, zdhhc8b

Identifier: GO:0010874
Parent terms: is a regulation of cholesterol transport
Regulates: regulates cholesterol efflux
Child terms with annotated genes: positive regulation of cholesterol efflux (2)
